Hypermethylation
Homo sapiens, Enrichr library Enrichr Users Contributed Lists 2020

Set type: gene lists contributed by users
Resource: https://maayanlab.cloud/Enrichr

Genes (525):
AAMP, ABCA1, ABCG1, ABHD2, ABR, ACBD5, ACSF3, ADAR, ADCY3, ADI1, ADK, AEBP2, AGAP1, AGPS, AK4, AK4P3, AKAP13, AKNA, ALDH2, ALOXE3, ANKHD1, ANKHD1-EIF4EBP3, ANKIB1, ANKRA2, ANKRD44,
ANKRD55, ANO6, ANTXR1, AP1S3, AP5B1, APBA1, APBB2, APOL1, APOL2, AREL1, ARFGAP3, ARGLU1, ARHGAP10, ARHGAP24, ARHGAP26, ARHGEF18, ARL6IP5, ARSG, ASAP1, ASXL2, ATG16L1, ATG5, ATP13A4, ATP13A5, ATP2C2,
ATP6V0E1, ATXN1, AURKC, AXIN2, AZI2, BABAM1, BACE2, BAD, BATF, BDH1, BDP1, BIRC2, BIRC3, BLVRA, BOP1, BRPF1, BTBD7, CACNA1D, CACUL1, CADPS2, CAMK1D, CAMK2D, CAMTA1, CANT1, CBFA2T2,
CCDC33, CCDC57, CCR2, CD2, CD247, CD320, CD3E, CD6, CDC42BPB, CDC42SE2, CEBPG, CELF2, CEP112, CHCHD6, CHDH, CHMP1A, CHMP7, CHN2, CHRNA10, CIT, CLEC16A, CLNS1A, CLSTN1, CMIP, CNOT2,
COBL, COMT, COPA, CPNE4, CSK, CTBP1, CTIF, CUL3, CXCR1, CXCR6, D2HGDH, DAPP1, DCUN1D4, DDX10, DENND1A, DHX15, DHX30, DHX37, DHX58, DIP2B, DIP2C, DMTF1, DNM2, DOCK1, DPYSL3,
DST, DUSP16, DUSP8, EBPL, ECI1, EI24, EIF4E3, EMC1, ENPP3, ERI3, ESR2, ETV5, EVI5, EVL, EXOC4, EXOC6B, EXOC7, FAM117A, FAM167A, FAM174B, FANCA, FARP1, FAT1, FBXO36, FCHO1,
FCRL6, FGD2, FGGY, FHIT, FKBP4, FNBP1, FNDC9, FOXJ2, FOXN3, FRRS1, FSTL4, FUT2, FUT2BP, FUT8, FZR1, GATA3, GBP5, GLB1, GLCCI1, GNA12, GNA13, GNB1, GNE, GNS, GPT2,
GRAMD4, GREB1, GSTO2, GTF2E2, GTF3C1, HBS1L, HECTD1, HIBADH, HIPK2, HIRIP3, HS6ST3, HUS1B, IFT122, IFT140, IGDCC3, IGF1R, IL10RA, IL12A, IL17RA, IMPA1, INPP4A, INPP4B, IPO11, IQCE, IRF2,
IRX6, ITGA9, ITPKB, ITPRIP, JARID2, JMJD1C, KALRN, KAT2A, KCNJ13, KCNJ15, KIF1A, KIF21A, KIF3B, KIF7, KIRREL3, KLF7, KLHL24, KLHL25, KLHL42, KSR1, L2HGDH, L3MBTL3, LAG3, LAMA3, LAMC1,
LAT, LCP1, LDHC, LGALS9, LGALS9B, LGALS9C, LIMCH1, LMBR1L, LNPEP, LPP, LRCH3, LRP2, LRRC27, LRRC43, LRRC4C, LRRCC1, MACROD2, MAD1L1, MAGI1, MAML3, MAP3K13, MAP3K5, MAST4, MCCC1, MEAF6,
MEGF9, MELK, MEX3D, MGAT4A, MIER2, MIR155HG, MLLT10, MLLT3, MLPH, MPP3, MTCL1, MTF2, MTIF2, MYCBPAP, MYLK, MYO3B, MYSM1, NAB1, NADSYN1, NAV1, NDUFS6, NEDD4L, NEK7, NFATC2, NFIB,
NHSL3, NOC4L, NOL10, NOTCH1, NR2C1, NUDT21, NUP155, NUP210, NYAP2, OPA3, ORC4, OSBPL10, OTUD1, OXNAD1, P3H1, PAN3, PARP11, PAWR, PCCA, PCNT, PDE4B, PDE7A, PDE9A, PDLIM2, PECR,
PFDN4, PGAM5, PIEZO1, PIK3CD, PIK3R1, PIP5K1B, PLA2G6, PLCH1, PLEKHA7, PLEKHG1, PNN, POLE, POLR1A, POLR2E, POR, PPIE, PPIL6, PPP2R5E, PPTC7, PRB1, PRB2, PRB3, PRB4, PRH1, PRH2,
PRKACA, PRKAG2, PRKCA, PRKCE, PRKD2, PRKDC, PRPF3, PRPSAP1, PRR12, PRRC2C, PSMB8, PSMF1, PTPN1, PTPN22, PTPRG, PTPRJ, PTPRM, PXN, RAB20, RAB6B, RABGAP1, RAC2, RAF1, RALGDS, RAP1GDS1,
RAPGEF6, RASSF1, RBM47, RECK, RERE, RFTN1, RFX3, RGS3, RIN3, RMI1, RNGTT, RORA, RPL6, RPN1, RPS18, RPS3A, RPS6KA2, RPTOR, RRP12, RSF1, RUNX3, SALL4, SAMD12, SAMD14, SBNO2,
SCAI, SCAMP4, SCLY, SCMH1, SCML4, SDAD1, SEC11A, SFMBT1, SFXN1, SGTB, SH2B2, SH2D2A, SH3BP4, SH3RF1, SKAP1, SLA2, SLAIN2, SLC19A1, SLC20A2, SLC22A15, SLC22A23, SLC22A3, SLC2A8, SLC30A6, SLC43A2,
SLC44A2, SLC45A4, SLC7A8, SLC9D1, SMARCA2, SMIM12, SMPDL3B, SMYD3, SNORA64, SNTB2, SNX1, SNX10, SORBS1, SORBS2, SP110, SPATA13, SPIRE2, SPTBN2, SPTLC2, SPTLC3, SQSTM1, SRGAP1, SRPK2, SSBP3, ST7,
STAT1, STK10, STK3, SVIL, SYBU, SYNRG, SYTL1, TANK, TAPBPL, TARBP1, TAS2R19, TAS2R20, TAS2R30, TAS2R31, TAS2R33, TAS2R36, TAS2R43, TAS2R45, TAS2R46, TAS2R50, TBC1D12, TBC1D22A, TBC1D2B, TBC1D4, TBC1D9,
TBCD, TCP11L1, TEX10, TGFB1, THRAP3, THSD4, TIA1, TJP2, TLN2, TMCC1, TMED10, TMEM163, TMEM171, TMEM38B, TMEM9, TNIK, TNIP3, TNRC18, TNRC6B, TOR1AIP1, TRANK1, TRIM24, TRIO, TSPAN1, TSPAN5,
TSPAN9, TTLL5, TUBGCP4, TULP4, TYW5, U2SURP, UBAC2, UBE2D1, UBE2D3, UBE3B, UBR4, UBR5, UBXN11, UQCC1, USP18, USP34, USP41P, USP48, USP7, USPL1, UTP18, VAV2, VPS13A, VPS16, VPS53,
WAC, WDPCP, WDR12, WDR5, WFS1, WWC2, WWOX, XYLB, YAP1, ZBTB20, ZBTB44, ZC3H18, ZDHHC14, ZDHHC20, ZDHHC21, ZGLP1, ZMYND11, ZNF292, ZNF395, ZNF398, ZNF436, ZNF516, ZNF532, ZNF668, ZYG11B
